Organism: Homo sapiens
Source: TISSUES (Jensen lab), knowledge channel; confidence from 1 to 5
Aspect: BrendaTissueOBO

Genes annotated directly: confidence 4, UniProtKB-RC (1092):
AADAC, ABCB6, ABCF2, ABHD17A, ABLIM3, ACADL, ACADM, ACBD4, ACKR5, ACOT4, ACOT7, ACOX1, ACOX2, ACSL5, ACTN1, ACTR3B, ACTRT3, ACVR2A, ACY3, ADAMTS5, ADCK5, ADGRG5, ADGRL3, ADIPOR2, ADTRP,
AEN, AFTPH, AGR2, AGRN, AGTRAP, AHCYL1, AHCYL2, AHNAK2, AK1, AK4, AKAP1, AKAP7, AKNAD1, AKR1A1, AKR7A3, ALDH1A1, ALDOC, ALG13, ALPG, AMDHD1, AMT, ANAPC1, ANGPT2, ANKEF1, ANKMY2,
ANKRD10, ANKRD13C, ANKRD49, ANKRD50, ANKZF1, ANXA10, ANXA2, ANXA9, AOC1, AOX1, AP1M2, AP3B1, AP3B2, AP3S2, APIP, APOA4, APPL2, APTX, AQP2, AQP8, ARFGEF3, ARHGAP29, ARHGAP32, ARHGDIA, ARHGEF10L,
ARHGEF17, ARHGEF19, ARHGEF38, ARID5B, ARL15, ARSB, ARSD, ASAP3, ASB8, ASCC2, ASMTL, ASPHD1, ASPN, ATF7, ATF7IP, ATL2, ATP10B, ATP11B, ATP4B, ATP6V0D2, ATP8B2, ATP8B4, ATPSCKMT, ATRIP, ATXN7,
AURKA, AZGP1, B3GALT5, B3GNT1, B4GALT4, BARX2, BCAS3, BCLAF3, BCO1, BEST2, BIN2, BIVM, BKGD, BLCAP, BLTP1, BOLA3, BPGM, BRD3, BSPRY, BTBD2, BTG1, BTN2A1, BTNL3, BTNL8, C16orf89,
C17orf78, C1orf210, C1QTNF1, C1R, C2CD4A, C3orf52, C6orf89, C8G, C9IZ59_HUMAN, CA7, CA9, CALB2, CALML4, CAPN13, CAPRIN1, CARD14, CARD6, CARF, CARMIL1, CASD1, CASP5, CASZ1, CBLIF, CBX4, CCDC80,
CCDC92, CCHCR1, CCL7, CD109, CD151, CD164, CD177, CD59, CD82, CDC20, CDC40, CDCA4, CDCA8, CDK10, CDK18, CDK5RAP3, CDKN2AIP, CDX2, CEACAM7, CEP89, CERS6, CES3, CFAP410, CFB, CGNL1,
CHCHD2, CHCHD4, CHP2, CHST12, CIDEC, CIMAP1D, CISH, CKMT1A, CKMT1B, CLCA1, CLCA4, CLCN3, CLCNKA, CLDN2, CLDN7, CLDN8, CLEC18A, CLEC18C, CLEC2B, CLEC7A, CLIP1, CLMN, CLPTM1L, CLTC, CLTRN,
CNDP2, CNNM2, CNOT11, CNOT8, CNPPD1, CNPY3, COASY, COQ10A, COQ6, CORO7, CORO7-PAM16, CPE, CRABP2, CRADD, CREB3L1, CRYAA, CSDC2, CSNK1G2, CSTPP1, CTBP2, CTDP1, CTNNA1, CTSL, CTSO, CTSZ,
CUX1, CWH43, CXCR3, CXCR4, CXXC1, CYB5D2, CYB5R1, CYP27A1, CYP2B6, CYP3A5, CYP4A11, CYP4F11, CYTL1, DAO, DAP3, DBR1, DCDC2, DCHS2, DDAH1, DDX21, DDX24, DEAF1, DEFB1, DENND1C, DEPP1,
DEPTOR, DGCR6L, DHRS3, DHRS4L2, DHRS9, DHX32, DHX58, DIDO1, DISP1, DMAP1, DMRT3, DNA2, DNAAF2, DNAJA3, DNAJB12, DNAJB2, DNAJB5, DNAJC10, DNAJC19, DNHD1, DNTTIP2, DOCK10, DOCK2, DOK4, DPEP1,
DPH2, DPP3, DPP4, DPP9, DPY19L4, DPYS, DRC3, DROSHA, DUS1L, DUS2, DUSP6, DVL2, EDEM2, EDN2, EEF1AKMT3, EGF, EGLN1, EGLN3, EI24, EIF3L, EIF4EBP1, EIF4ENIF1, ELMO3, ELOC, ELP6,
EPN3, EPS8L3, ERAL1, ERC1, ERCC6L, ESAM, ESRP1, ESYT2, ESYT3, ETFA, ETS2, ETV4, EXOC3, EXOC3-AS1, EXOSC2, EZR, FA2H, FAAH2, FABP1, FAM114A1, FAM151A, FAM161A, FAM222B, FAM234A, FAM3A,
FAM3D, FAM50A, FANCC, FAU, FBP2, FBXL12, FBXL20, FBXL5, FBXO22, FBXW5, FCGBP, FEM1C, FERMT1, FGF19, FGFR1, FHIT, FIG4, FKBP8, FLAD1, FLVCR2, FMO1, FNTA, FOS, FOXF1, FOXI1,
FOXRED2, FPGT, FRMD8, FTL, FTSJ3, FUT3, FUT5, GABARAPL1, GAL3ST2, GALE, GALNT11, GALNT12, GALNT9, GANC, GAPVD1, GAREM1, GATAD2A, GCHFR, GCNT3, GDA, GDAP2, GDE1, GDPD2, GEMIN8, GFM2,
GGT6, GHDC, GIN1, GIPC2, GIPR, GJB2, GKN1, GLB1, GLB1L2, GLDN, GLMP, GLO1, GLRX2, GLUL, GNPNAT1, GOSR2, GPATCH4, GPBP1L1, GPRC5A, GRAMD2B, GREM2, GRM8, GSDMB, GSKIP, GSN,
GSTM1, GTF2IRD2B, GTF3C2, GUCA2B, GUF1, GUSB, H1-0, H2AC11, H2AC13, H2AC15, H2AC16, H2AC17, HABP2, HACD4, HADHB, HAUS6, HAUS7, HDAC11, HDAC7, HDAC8, HDHD3, HDX, HEATR6, HEPH, HERPUD2,
HFE, HHLA2, HMBOX1, HNF1B, HOXA9, HOXB5, HOXB6, HOXD10, HOXD9, HPDL, HPGD, HSD17B11, HSD17B2, HSP90AB1, HSPG2, HTR2B, IARS1, ICA1, ICOSLG, IDH2, IGFBP4, IL12RB1, IL15, IL17RE, IL37,
ILK, IMMT, IMPDH2, INO80B, INPP1, INSL5, INTS11, INTS12, IRF2BP1, ISG15, ITGB7, ITM2C, ITPKB, JDP2, KCNK15, KCTD5, KCTD9, KHNYN, KIF16B, KIF20B, KIF21A, KITLG, KLC3, KLHL24, KLK6,
KLKB1, KMT5B, KRT18, KRT24, KRT8, KRTCAP2, LAMB1, LAMTOR5, LAT, LEFTY1, LEO1, LGALS12, LGALS2, LGALS3BP, LGALS4, LGALS9, LGALS9B, LGALS9C, LIF, LIMA1, LIME1, LIPH, LMLN, LMNA, LMO2,
LNX2, LPCAT4, LRG1, LRRC19, LRRC49, LRRFIP2, LSAMP, LSR, LTB, LTBP3, LYG1, LYPLA2, LYRM1, LYZ, MANF, MAP3K10, MAP3K9, MAPKAPK3, MARS1, MARS2, MBTD1, MDM2, MECP2, MED1, MED18,
MELK, MEP1A, MEPCE, METTL18, METTL25, MFSD11, MFSD6, MGME1, MICAL1, MICAL2, MIOX, MISP, MLX, MMP7, MOB2, MOCS1, MORF4L1, MPPED2, MPZL3, MRAP2, MRPL34, MRPL38, MRPS11, MRPS12, MS4A12,
MSTN, MT1M, MT1X, MTAP, MTARC2, MTERF1, MTHFD2, MTIF3, MTMR8, MTRFR, MUC12, MUC13, MUC2, MUC20, MUC3A, MUC4, MUC5AC, MYCT1, MYH11, MYH14, MYO5B, MYOM3, N4BP2L2, NAA16, NAA35,
NAGPA, NARS1, NBN, NCBP3, NCKAP1L, NDE1, NDUFA9, NECAP2, NEK3, NEUROG3, NFIB, NIPSNAP1, NIPSNAP2, NLRP3, NLRX1, NMNAT3, NMRK1, NMUR2, NOP14, NOP2, NOSTRIN, NOX1, NOXA1, NOXO1, NPHS2,
NPRL2, NQO1, NR1H4, NR2C1, NSMF, NSUN4, NTRK1, NUCKS1, NUP62CL, NUP85, NXPE1, NXPE4, ODAPH, OGFOD2, OGG1, OGT, OLFM4, ORMDL3, OSBPL2, OSMR, OTUB1, OXCT1, P4HA3, P4HB, P4HTM,
PAFAH1B1, PAMR1, PAPSS2, PAQR5, PARP8, PARVB, PATZ1, PAX4, PCDH18, PCGF2, PCNX1, PCNX2, PDCD6, PDE10A, PECR, PEX26, PEX6, PFDN1, PFN1, PGA3, PGA4, PGA5, PGAP3, PGPEP1, PHETA2,
PHF10, PHF20L1, PHF23, PHKA2, PHOSPHO1, PIGG, PIMREG, PKP3, PLA2G15, PLAAT3, PLAGL1, PLCD3, PLD3, PLEKHA1, PLEKHA3, PLEKHA5, PLEKHB2, PLIN3, PLK1, PLK2, PLSCR1, PMF1, PMPCA, PODN, POF1B,
POGZ, POLR1A, POLR1D, POLR2J, POPDC2, POU2AF3, PPHLN1, PPIE, PPIL4, PPM1A, PPP1R12A, PPP1R14D, PPP1R1B, PPP1R21, PPP1R26, PPP1R9A, PPP2R1A, PPP2R5D, PRDM10, PRICKLE3, PRKCZ, PROC, PROM1, PRPF4, PRPF6,
PRR15, PRR5, PRRC2C, PRSS8, PSEN2, PSG3, PSKH1, PSME3IP1, PSTK, PTPN12, PTPN3, PTPN4, PTPRB, PTPRJ, PTPRR, PTTG1IP, PYCARD, PYY, QPCTL, RAB17, RAB1A, RAB22A, RAB25, RAB3IL1, RAC1,
RAD17, RANBP3, RARG, RASAL3, RASSF9, RBM15B, RBM28, REG4, REL, RELA, RELT, REN, RETREG1, RETSAT, RGN, RGS14, RHOA, RHOF, RHOJ, RIPOR1, RNASE2, RNASE3, RNASET2, RNF111, RNF167,
RNF185, RNF186, RNF19A, RNF38, RNH1, ROBO4, RORC, RP1L1, RPL18, RPL21, RPL24, RPL26, RPL27A, RPL28, RPL3, RPL35A, RPL37, RPL39, RPL5, RPLP0, RPS10, RPS19, RPS2, RPS29, RPS5,
RPS6, RPS6KA1, RSAD1, RSL1D1, RSRC2, RUVBL2, SAE1, SAMD9, SCAP, SCAPER, SCEL, SCFD2, SCNN1A, SDCBP, SDHA, SEC11A, SELENBP1, SEMA4A, SEMA4B, SEPTIN11, SERBP1, SERPINA1, SERPINA4, SERPINB6, SETDB2,
SGIP1, SGK2, SGO2, SH3BP5L, SH3D19, SH3RF2, SHROOM3, SIDT1, SIGIRR, SIRT7, SLC12A2, SLC12A8, SLC14A1, SLC16A1, SLC16A9, SLC17A5, SLC19A2, SLC22A11, SLC22A12, SLC22A2, SLC22A23, SLC22A4, SLC22A6, SLC22A7, SLC23A1,
SLC23A3, SLC25A16, SLC25A34, SLC25A39, SLC26A3, SLC27A2, SLC28A1, SLC28A2, SLC28A3, SLC29A1, SLC2A4, SLC30A5, SLC30A9, SLC35A2, SLC35B2, SLC35B3, SLC35D2, SLC35F2, SLC35H1, SLC38A12, SLC39A14, SLC39A5, SLC41A3, SLC44A3, SLC47A1,
SLC47A2, SLC5A10, SLC5A12, SLC61A1, SLC6A18, SLC6A7, SLC9A2, SLC9A3, SLTM, SLU7, SMAGP, SMAP1, SMAP2, SMARCC2, SMCO4, SMG8, SMIM3, SMPDL3B, SMS, SMTN, SMUG1, SMYD2, SMYD3, SNAP47, SNCG,
SNRNP25, SNRPF, SNX2, SNX3, SNX7, SOD1, SOD2, SOD3, SP1, SPATA20, SPATA7, SPDEF, SPDL1, SPG11, SPIB, SPINT1, SPINT2, SPON2, SPRING1, SPRTN, SQLE, SRI, SRPRB, SRSF5, SRSF6,
SRSF9, ST13, ST8SIA1, STAP2, STARD3NL, STC1, STEAP3, STK16, STK17A, STOML1, STUB1, STX12, STX3, SULF2, SULT1A1, SUMF1, SUMF2, SUPT3H, SURF1, SVEP1, SYBU, TADA3, TAF1B, TASP1, TBC1D23,
TBC1D2B, TBC1D9B, TBCD, TCEA3, TCF19, TCF7L2, TCP1, TDG, TDP2, TENT5A, TERF2IP, TFF1, TFF2, TFF3, TGFA, THNSL2, THOC5, TIGD6, TINAGL1, TLE1, TM2D3, TM4SF20, TM4SF4, TM9SF2, TMBIM1,
TMC7, TMED10, TMEFF2, TMEM125, TMEM134, TMEM184A, TMEM184C, TMEM185B, TMEM187, TMEM200A, TMEM214, TMEM223, TMEM248, TMEM252, TMEM267, TMEM39A, TMEM39B, TMEM45B, TMEM54, TMEM61, TMEM80, TMEM86A, TMIGD1, TMPRSS4, TMTC3,
TMX3, TNFRSF10B, TNFRSF21, TNIP1, TNPO3, TNS2, TOR4A, TP53, TP53I13, TP53RK, TP73, TPD52, TPM1, TPM2, TPST2, TRABD2A, TRAF2, TRAF3IP2, TRAPPC11, TRAPPC3, TRIM8, TRIOBP, TRIT1, TRMO, TRMT1,
TRMT2A, TRMT2B, TRNAU1AP, TRPM7, TRPV4, TRPV5, TSC22D1, TSC22D3, TSEN15, TSEN2, TSKU, TSPAN1, TSPAN13, TSPAN3, TSPAN33, TSPAN8, TTI2, TUT1, TXNDC12, TYW1, TYW2, UBAP1, UBE2E1, UBE2S, UBQLN4,
UBXN1, UCK1, UGT1A10, UGT1A8, UNC45A, UNC5CL, UPP1, USH1C, USP22, USP34, USP48, UTP6, VPS26A, VPS33A, VPS35, VPS45, VPS52, VPS8, VRK2, VSIG2, VTA1, WDFY3, WDR1, WDR13, WDR44,
WDR55, WDR77, WFDC1, WFDC2, WNT11, WSB1, XPNPEP2, XRN2, YIF1B, YTHDF1, YWHAZ, YY1AP1, ZBTB20, ZC4H2, ZCCHC10, ZDHHC3, ZFAND1, ZFP2, ZFP64, ZG16, ZNF212, ZNF217, ZNF22, ZNF250, ZNF280C,
ZNF280D, ZNF3, ZNF394, ZNF496, ZNF524, ZNF529, ZNF552, ZNF555, ZNF561, ZNF562, ZNF586, ZNF616, ZNF821, ZNF830, ZSWIM1, ZWINT, ZZZ3

Term: colorectum
The colon and rectum considered as a unit.
Identifier: BTO:0001613
Parent terms: part of intestine
Child terms with annotated genes: colon (1083); rectum (10)
